# GPI-anchor transamidase activity (GO:0003923)

Organism: Mus musculus
Source: miEAA, GO Annotations indirect mature

microRNAs (2):
mmu-miR-301b-3p, mmu-miR-30e-5p
